blood vessel diameter maintenance
Xenopus laevis, Gene Ontology annotations

Any process that modulates the diameter of blood vessels.

Identifier: GO:0097746
Synonyms: blood vessel diameter homeostasis; regulation of blood vessel diameter
Parent terms: is a vascular process in circulatory system; is a regulation of tube diameter; part of blood circulation
Child terms with annotated genes: regulation of vasoconstriction (15); vasoconstriction (15); vasodilation (3)
Aspect: biological process
Evidence codes: IEA electronic annotation

Genes annotated directly: acts upstream of or within, IEA (13):
- adrb2.L (adrenoceptor beta 2 L homeolog)
- adrb2.S (adrenoceptor beta 2 S homeolog)
- agtr2.L (angiotensin II receptor type 2 L homeolog)
- p2ry2.L (purinergic receptor P2Y, G-protein coupled, 2 L homeolog)
- p2ry2.S (purinergic receptor P2Y, G-protein coupled, 2 S homeolog)
- uts2.L (urotensin 2 L homeolog)
- uts2.S (urotensin 2 S homeolog)
- uts2b.L (urotensin 2B L homeolog)
- uts2b.S (urotensin 2B S homeolog)
- uts2r.L (urotensin 2 receptor L homeolog)
- uts2r.S (urotensin 2 receptor S homeolog)
- uts2rl.L (urotensin 2 receptor-like L homeolog)
- uts2rl.S (urotensin 2 receptor-like S homeolog)

Further genes annotated to more specific terms (32):
- adra1a.L (adrenoceptor alpha 1A L homeolog)
- adra1a.S (adrenoceptor alpha 1A S homeolog)
- adra1b.S (adrenoceptor alpha 1B S homeolog)
- adra2c.L (adrenoceptor alpha 2C L homeolog)
- agtr1.L (angiotensin II receptor type 1 L homeolog)
- agtr1.S (angiotensin II receptor type 1 S homeolog)
- bdkrb2.L (bradykinin receptor B2 L homeolog)
- bdkrb2.S (bradykinin receptor B2 S homeolog)
- drd1.L (dopamine receptor D1 L homeolog)
- drd1.S (dopamine receptor D1 S homeolog)
- edn1.L (endothelin 1 L homeolog)
- edn1.S (endothelin 1 S homeolog)
- edn2.S (endothelin 2 S homeolog)
- edn3.S (endothelin-3 S homeolog)
- ednra.L (endothelin receptor type A L homeolog)
- ednra.S (endothelin receptor type A S homeolog)
- ednrb.L (endothelin receptor type B L homeolog)
- ednrb.S (endothelin receptor type B S homeolog)
- ednrb2.L (endothelin receptor B subtype 2 L homeolog)
- ednrb2.S (endothelin receptor B subtype 2 S homeolog)
- gper1.S (G protein-coupled estrogen receptor 1 S homeolog)
- hrh1.L (histamine receptor H1 L homeolog)
- hrh1.S (histamine receptor H1 S homeolog)
- htr1a.L (5-hydroxytryptamine (serotonin) receptor 1A, G protein-coupled L homeolog)
- htr1a.S (5-hydroxytryptamine (serotonin) receptor 1A, G protein-coupled S homeolog)
- htr1b.L (5-hydroxytryptamine (serotonin) receptor 1B, G protein-coupled L homeolog)
- htr1b.S (5-hydroxytryptamine (serotonin) receptor 1B, G protein-coupled S homeolog)
- htr1d.S (5-hydroxytryptamine (serotonin) receptor 1D, G protein-coupled S homeolog)
- htr2b.L (5-hydroxytryptamine (serotonin) receptor 2B, G protein-coupled L homeolog)
- htr7.L (5-hydroxytryptamine (serotonin) receptor 7, adenylate cyclase-coupled.L)
- htr7l.L (5-hydroxytryptamine (serotonin) receptor 7, adenylate cyclase-coupled like L homeolog)
- htr7l.S (5-hydroxytryptamine (serotonin) receptor 7, adenylate cyclase-coupled like S homeolog)
